GO term: protein targeting to lysosome involved in chaperone-mediated autophagy
Species: Sus scrofa
Database: Gene Ontology annotations
Description: The targeting of a protein to the lysosome process in which an input protein binds to a chaperone and subsequently to a lysosomal receptor.
Identifier: GO:0061740
Parent terms: is a protein targeting to lysosome; is a protein targeting to vacuole involved in autophagy; part of chaperone-mediated autophagy
Aspect: biological process
Evidence codes: IBA biological aspect of ancestor; IEA electronic annotation

Genes annotated directly (3):
- HSPA8 (heat shock protein family A (Hsp70) member 8): involved in, IEA
- LAMP2 (lysosomal associated membrane protein 2): involved in, IBA; IEA
- CLU (clusterin): involved in, IEA
